Organism: Homo sapiens
Source: Enrichr library UK Biobank GWAS v1
Set type: genes mapped to variants associated with a trait
Resource: https://www.ukbiobank.ac.uk/tag/gwas/

Genes (332):
A4GALT AAMP ABCA6 ABCA7 ABCB11 ABCB6 ABCC5 ACADS ACSM6 ACTR10 AGAP1 AHI1 AKAP13 ALAS2 ALDH2 ALKBH1 ANK1 ANKRD27 ANKRD6 ANTXRL AP1M2 AP2B1 APOC3 APOE ARFIP1
ARHGAP21 ARHGAP42 ARK2N ARL15 ARL17B ARPC2 ATG101 ATP11A ATP11B ATP1B2 ATP1B3 ATP2B4 ATR AVL9 B3GNT2 BBOF1 BCAS1 BCL11A BET1L BIRC6 BLTP3A BNIP3L BRD3 BRD4 BUD13
BZW2 C10orf88 C1orf105 CABP1 CARMIL1 CASTOR2 CCDC69 CCND3 CD164 CD2AP CD36 CD82 CDH1 CDH3 CDK12 CELSR3 CEP164 CEP170 CEP57 CERS4 CERS5 CERS6 CFTR CHAF1A CHEK2
CIMAP1B CLDN23 COPZ1 CPEB4 CRAT CRHR1 CSNK1G3 CUX2 CYP21A2 CYRIB DAG1 DAXX DDHD2 DEFB136 DENND2B DIP2B DNAJA4 DNAJC13 DOCK8 DPF3 E2F2 ECI1 EHBP1L1 EIF2AK4 ENTPD5
EP400 ERAL1 ERI1 EXOC3 F5 FADS1 FAM114A2 FAM153B FAM167A FAM24A FBN2 FBXO7 FIG4 FNDC3B FOXK2 FRMD4A FTCD FTCDNL1 FTO GABBR1 GALNT2 GAS6 GCDH GCKR GFI1B
GIPC2 GLUL GNG12 GPANK1 GPR75-ASB3 GPX6 GSTA2 GYPE H2BC11 H2BC13 H2BC4 HAMP HBD HBM HBS1L HCAR2 HEATR3 HECTD4 HELLS HELZ2 HFE HK1 HLA-A HLA-B HLA-DQB1
HLA-E HNRNPA1L2 HSPA8 ID2 IER3 IRF2BP2 IRS2 ISCA1 ITGAD ITIH4 ITSN1 KANK2 KDELR2 KLF13 KNL1 L3MBTL2 LARP1 LDLRAP1 LINGO1 LIPG LPCAT3 LPIN2 LPL LRRC24 LSM14A
LUC7L LY86 LYRM4 MACF1 MARCHF8 MAU2 MICA MORF4L1 MROH8 MSRA MSTO1 MTDH MTHFR MTNAP1 MUCL3 MUSTN1 MYMK MYO19 MYO1H MYO9B NATD1 NCALD NEK2 NOL4L NT5C3A
NUFIP2 NUTM2F OBP2B OR10X1 OR2J3 PABPC4 PBX2 PDCD5 PDS5A PGRMC2 PHKB PIK3R1 PINX1 PLD1 PLEKHG1 PLS1 PPARG PPM1H PPP1R15A PPT2 PRC1 PROCR PRRC2C PRSS16 PSMB5
PSMD13 PSORS1C1 PTPA PTTG1IP PYCR3 RAB8A RAF1 RBBP5 RBFOX2 RBL1 RBM38 RCCD1 RCL1 RFX7 RHCE RIPOR2 RPP21 RPS6KB1 RSPO3 S1PR3 SCO2 SEC14L4 SELENBP1 SERTAD2 SGPP1
SH3GL1 SIMC1 SKP2 SLC12A2 SLC12A7 SLC14A1 SLC25A26 SLC2A1 SLC30A1 SLC40A1 SLC4A1 SMAD1 SMIM1 SMOC1 SNRPC SNX13 SNX17 SORD SOX6 SPTA1 SPTB SRP14 STIM1 STK10 STX7
SYN3 TAOK3 TENT5C TEX14 TEX9 TFR2 TFRC THRB TIGD4 TIMM23 TIPRL TK1 TLR10 TMC6 TMEM259 TMEM267 TMPRSS6 TNKS TNPO1 TRAF4 TRAIP TRIB1 TRIM40 TRIM58 TTC28
TUBB2A TUBD1 UBAP1 UBE2L3 UBXN6 UGCG UGT2A3 UNC119B USP4 USP9X VCF2 VSTM4 WDR20 WIPI1 WNT3 XKR6 YPEL2 ZBTB40 ZC3H12A ZDHHC14 ZFYVE1 ZKSCAN1 ZMIZ1 ZNF169 ZNF184
ZNF211 ZNF3 ZNF322 ZNF789 ZNF800 ZNHIT3 ZPR1

Gene set: Red blood cell distribution width 30070 raw
